# dihydroorotase activity

Organism: Drosophila melanogaster
Source: Gene Ontology annotations
Aspect: molecular function
Evidence codes: IBA biological aspect of ancestor; IDA direct assay; IEA electronic annotation; IMP mutant phenotype; ISS sequence or structural similarity

Catalysis of the reaction: (S)-dihydroorotate + H2O = N-carbamoyl-L-aspartate + H+.

Genes annotated directly (1):
- r (rudimentary): enables, IDA PMID:28118; IMP PMID:806025; IEA; ISS; 1 more

Identifier: GO:0004151
Parent terms: is a hydrolase activity, acting on carbon-nitrogen (but not peptide) bonds, in cyclic amides
